# cerebral cortex

Organism: Mus musculus
Source: TISSUES (Jensen lab), knowledge channel; confidence from 1 to 5
Aspect: BrendaTissueOBO

The surface layer of gray matter of the cerebrum that functions chiefly in coordination of sensory and motor information.

Genes annotated directly: confidence 4, UniProtKB-RC (159):
Iqsec1, Mycbp2, Nefm, Strip1, Map2, Clvs2, Kcnv1, Slc16a1, Kcnab2, Tmem145, Sptan1, Plbd2, Ahcyl2, Kcnq3, Sptbn1, Efnb1, Sytl2, Dolpp1, Tbc1d10b, Canx, Prkcb, Gpm6b, Ubxn10, Plch2, Basp1,
Ace, Rtn4, Grin2b, Palm, Sucla2, Nlk, Slc4a3, Septin5, Prrt3, Pex26, Gprin1, Camkk2, Bicd1, Dync1li1, Agbl5, Arhgef7, Slc30a3, Smyd3, Cadm2, Rin1, Bsn, Epb41l3, Spata2l, Gaa, Add2,
Slc9a1, Adora1, Pomk, Ajm1, Dok4, Mtres1, Arhgef6, Dok5, Nufip2, Lmtk3, Csgalnact1, Map1b, Srrm2, Pik3c2a, Mmgt1, Sntb2, Bcl11a, Synj1, Dlgap4, Camk2b, Arhgef2, Mon1a, Ppfia3, Arhgap39, Atp6v1a,
Rp2, Bcan, Map6, Chst15, Ap3b2, Ebag9, Efcab14, Tmem163, Ndrg4, Camkk1, Washc2, Cacna1a, Atp1a1, Mapt, Tmx1, Rab12, Sorbs2, Grin2a, Stmn1, Cacna1e, Eif3c, Htr1a, Syn3, Kcna4, Cacna1b,
Epb41l1, Rras2, Kif21b, Xkr4, Taok1, Dlgap1, Rims1, Psd4, Cdkl3, Cap2, Pkp4, Slc6a17, Yars1, Kcnb1, Mxra7, Dnm3, Hepacam, Atxn2l, Sgpp1, Prkcg, Macf1, Rph3a, Slc1a3, Rab3gap2, Plppr1,
Ctnna2, Gja1, Sos1, Plec, Fmn2, Ttyh1, Cbarp, Ap1s1, Paqr4, Hacd3, Mul1, Gng3, Rnf170, Eps15l1, Hspa4l, Rnf41, Samd14, Amfr, Camk2g, Pclo, Cdc42ep4, Wdr48, Cfap68, Numbl, Etl4,
Septin7, Srcin1, Bin1, Pdik1l, Csrp1, Lrrc7, Caskin1, Pmaip1, Acss2

Further genes annotated to more specific terms (201):
Fabp3 Myl12b Scg5 Sh3bgrl2 Ptdss2 Rgs17 Aip Sir2l1 Tpt1 Pnp Mga Vma21 Rpap2 Gpbp1 Ezr Ezh1 Gpd1l Irf2bpl Arl6ip5 Prps1 Septin2 Grb2 Serpinb1a Ywhae Actr3
Map2k1 Fabp5 Celf1 Reep3 Dnm1l Rab2a Wdr1 Tomm40 Dap3 Cab39 Tuba3a Psma1 Limd2 Sncb Slc9d1 Cfl1 Phgdh Stip1 Mtch2 Arpc5l Krr1 Ndufv2 Nmral1 Dnaja1 Aspa
Me1 Arf2 Ddx3x Snca Etfa Zfp706 Taf1 Gabrg1 Ap3m2 Atp6v1f Rufy3 Pafah1b2 Ppp1ca Hnrnpk Tubb2b Slc16a4 Pigyl Cryab Crtac1 Coro1a Park7 Rpsa Fem1b Pfn2 Akr1a1
Fahd2a Ogt Atg2b Fam81a Steep1 Cdc42 Srr Gars1 Psmc2 Gdi2 Pebp1 Phyhipl Appl1 Samm50 Dusp3 Dstn Gpi1 Lynx1 Cox6a1 Bnip3l Sept2-2 Napb Mapk8 Frmd3 Atp5f1a
Nars2 Psmd11 Ppp2r2a Scrn1 Rrp7a Eif5a Ppp2cb Otub1 Ctps2 Hint1 Clptm1l Rap1gds1 Ap1s2 Psmd13 Dpysl4 Lonp1 Hspa9 Cmpk1 Rbbp9 Ncald Apod Tardbp Tomm22 Nadk2 Cdadc1
Prdx1 Klk8 Mpst Pfkp Anks1b Cops5 Fth1 Scai Rack1 Hprt1 Mapk10 Lmbrd1 Cndp2 Acot7 Atp5mg Pdhb Prpf19 Gm49909 G6pdx Shisa5 Ppp1cc Ppa1 Pnpo Samd4 Mapk9
Smg9 Ctr9 Ak1 Arpp21 Nucb1 Pcmt1 Mapk3 Pfn1 Capza2 Me3 Rdx Sgip1 Rnf180 Tuba3b Atic Cpq Erp29 Actr1b Cops4 Tagln3 Slc5a7 Capzb Immp1l Prps2 Mif
Rbbp6 Vps29 Gmps Psmd7 Skp1 Hdhd2 Zfp90 Tmem167 Tmod2 Cotl1 Pitpna Pea15a Arhgdia Dipk1a Ppp1r7 Gnb5 Phb1 B4galt4 Nefl Pdxk Grhpr Pdxp Nyap1 Ftl1 Asf1b
Kmt5b

Identifier: BTO:0000233
Parent terms: part of cerebral hemisphere
Child terms with annotated genes: basal ganglion (17); cerebral lobe (198)
